Organism: Homo sapiens
Source: Harmonizome dataset COSMIC Cell Line Gene CNV Profiles
Set type: cell line
Association: gene-cell line associations by copy number variation of gene across cell lines
Measurement: copy number variation by microarray

Low copy number (3):
- UGT2B28 (UDP glucuronosyltransferase family 2 member B28)
- CFHR3 (complement factor H related 3)
- CFHR1 (complement factor H related 1)

Gene list: NCI-H1048
disease: carcinoma; small cell lung cancer (lung primary) (Cell Line Ontology, CLO_0007979)
